positive regulation of compound eye photoreceptor development
Drosophila melanogaster, Gene Ontology annotations

Any process that activates or increases the frequency, rate or extent of compound eye photoreceptor development.

Identifier: GO:0045315
Parent terms: is a positive regulation of eye photoreceptor cell development; is a regulation of compound eye photoreceptor development
Regulates: positively regulates compound eye photoreceptor development
Aspect: biological process
Evidence codes: IMP mutant phenotype

Genes annotated directly (2):
- oc (ocelliless): involved in, IMP PMID:22547825
- mbt (mushroom bodies tiny): involved in, IMP PMID:12490550
